GO term: mitochondrial fusion
Species: Macaca mulatta
Database: Gene Ontology annotations
Description: Merging of two or more mitochondria within a cell to form a single compartment.
Identifier: GO:0008053
Synonyms: mitochondrion fusion
Parent terms: is a mitochondrion organization; is a organelle fusion
Child terms with annotated genes: stress-induced mitochondrial fusion (2); mitochondrial inner membrane fusion (1)
Aspect: biological process
Evidence codes: IBA biological aspect of ancestor; IEA electronic annotation; ISS sequence or structural similarity

Genes annotated directly (6):
- BAX (BCL2 associated X, apoptosis regulator): involved in, IBA; ISS
- BCL2A1 (BCL2 related protein A1): involved in, IBA
- GDAP1 (ganglioside induced differentiation associated protein 1): involved in, IBA; IEA
- MCL1 (MCL1 apoptosis regulator, BCL2 family member): involved in, IBA
- MIGA2 (mitoguardin 2): involved in, IBA; IEA
- RCC1L (RCC1 like): involved in, IBA; IEA

Genes annotated directly: involved in, IEA (7):
CHCHD3, PARL, PLD6, SIRT3, THG1L, TRABD, USP30

Genes annotated directly: involved in, IEA; IBA (4):
MFN1, MFN2, MIGA1, OPA1

Further genes annotated to more specific terms (1):
- STOML2 (stomatin like 2)
